Organism: Rattus norvegicus
Source: Gene Ontology annotations
Aspect: biological process
Evidence codes: IEA electronic annotation; IMP mutant phenotype; ISO sequence orthology; ISS sequence or structural similarity

Genes annotated directly (4):
- Sox10 (SRY-box transcription factor 10): involved in, IEA; ISO
- Sox8 (SRY-box transcription factor 8): involved in, ISS; IEA; ISO
- Synj1 (synaptojanin 1): involved in, IMP PMID:19282871
- Il6 (interleukin 6): involved in, ISO

Further genes annotated to more specific terms (94):
- Hdac1l (histone deacetylase 1-like)
- Cxcr4 (C-X-C motif chemokine receptor 4)
- Zfp365 (zinc finger protein 365)
- Pparg (peroxisome proliferator-activated receptor gamma)
- Clcn2 (chloride voltage-gated channel 2)
- Spint1 (serine peptidase inhibitor, Kunitz type 1)
- Prpf19 (pre-mRNA processing factor 19)
- Zfp488 (zinc finger protein 488)
- Clcf1 (cardiotrophin-like cytokine factor 1)
- Nkx6-2 (NK6 homeobox 2)
- Myb (MYB proto-oncogene, transcription factor)
- Mdk (midkine)
- Cysltr1 (cysteinyl leukotriene receptor 1)
- Notch1 (notch receptor 1)
- Gfap (glial fibrillary acidic protein)
- E2f1 (E2F transcription factor 1)
- Il1b (interleukin 1 beta)
- Ttbk1 (tau tubulin kinase 1)
- Dicer1 (dicer 1 ribonuclease III)
- Lyn (LYN proto-oncogene, Src family tyrosine kinase)
- Olig2 (oligodendrocyte transcription factor 2)
- Gjc2 (gap junction protein, gamma 2)
- Fgf9 (fibroblast growth factor 9)
- Mir219a1 (microRNA 219a-1)
- Bag1 (BAG cochaperone 1)
- Mtor (mechanistic target of rapamycin kinase)
- Tlr2 (toll-like receptor 2)
- Ntf3 (neurotrophin 3)
- Flt1 (Fms related receptor tyrosine kinase 1)
- Mir222 (microRNA 222)
- Id2 (inhibitor of DNA binding 2)
- Shh (sonic hedgehog signaling molecule)
- Hdac2 (histone deacetylase 2)
- Plag1 (PLAG1 zinc finger)
- Aspa (aspartoacylase)
- Csf1r (colony stimulating factor 1 receptor)
- Myc (MYC proto-oncogene, bHLH transcription factor)
- Lrp2 (LDL receptor related protein 2)
- Mir125b1 (microRNA 125b-1)
- Gsx2 (GS homeobox 2)
- Myrf (myelin regulatory factor)
- Tnf (tumor necrosis factor)
- Bin1 (bridging integrator 1)
- Atxn1 (ataxin 1)
- Mag (myelin-associated glycoprotein)
- Tf (transferrin)
- Mir221 (microRNA 221)
- Tp73 (tumor protein p73)
- Enpp2 (ectonucleotide pyrophosphatase/phosphodiesterase 2)
- Clec16a (C-type lectin domain containing 16A)
- Prkch (protein kinase C, eta)
- Tspo (translocator protein)
- Ptprz1 (protein tyrosine phosphatase, receptor type Z1)
- Mir23a (microRNA 23a)
- Runx2 (RUNX family transcription factor 2)
- Rheb (Ras homolog, mTORC1 binding)
- Ptk2 (protein tyrosine kinase 2)
- Vim (vimentin)
- Ptpra (protein tyrosine phosphatase, receptor type, A)
- Prkci (protein kinase C, iota)
- Hdac1 (histone deacetylase 1)
- Arrb2 (arrestin, beta 2)
- Il6st (interleukin 6 cytokine family signal transducer)
- Nog (noggin)
- Serpine2 (serpin family E member 2)
- Rtn4 (reticulon 4)
- Hes1 (hes family bHLH transcription factor 1)
- Igf1 (insulin-like growth factor 1)
- Slc7a5 (solute carrier family 7 member 5)
- Egfr (epidermal growth factor receptor)
- Qki (QKI, KH domain containing RNA binding)
- Mir125b2 (microRNA 125b-2)
- Ppp1cc (protein phosphatase 1 catalytic subunit gamma)
- Nkx2-2 (NK2 homeobox 2)
- Nrg1 (neuregulin 1)
- Rela (RELA proto-oncogene, NF-kB subunit)
- Actr3 (actin related protein 3)
- Prmt5 (protein arginine methyltransferase 5)
- Rnf112 (ring finger protein 112)
- Il33 (interleukin 33)
- Tnfrsf1b (TNF receptor superfamily member 1B)
- Il34 (interleukin 34)
- Lta (lymphotoxin alpha)
- Ufl1 (Ufm1-specific ligase 1)
- Bmp2 (bone morphogenetic protein 2)
- Ptn (pleiotrophin)
- Tenm4 (teneurin transmembrane protein 4)
- Nkx6-1 (NK6 homeobox 1)
- Lif (LIF, interleukin 6 family cytokine)
- Dag1 (dystroglycan 1)
- Etv5 (ETS variant transcription factor 5)
- Mir219-2 (microRNA 219-2)
- Egr2 (early growth response 2)
- Tgfb1 (transforming growth factor, beta 1)

GO term: positive regulation of gliogenesis
Any process that activates or increases the frequency, rate or extent of gliogenesis, the formation of mature glia.
Identifier: GO:0014015
Synonyms: up regulation of gliogenesis; up-regulation of gliogenesis; upregulation of gliogenesis
Parent terms: is a regulation of gliogenesis; is a positive regulation of neurogenesis
Regulates: positively regulates gliogenesis
Child terms with annotated genes: positive regulation of glial cell differentiation (60); positive regulation of glial cell proliferation (33); positive regulation of oligodendrocyte progenitor proliferation (6)
